Gene set: regulation of primary metabolic process (GO:0080090)
Species: Drosophila melanogaster
Database: FlyEnrichr library GO Biological Process 2018
Set type: genes annotated to a Gene Ontology biological process

Genes (14):
- CG43998 (uncharacterized protein)
- Catsup (Catecholamines up)
- Pdp1 (PAR-domain protein 1)
- Adgf-A (Adenosine deaminase-related growth factor A)
- foxo (forkhead box, sub-group O)
- CG43999 (uncharacterized protein)
- bwa (brain washing)
- AdoR (Adenosine receptor)
- Gabat (gamma-aminobutyric acid transaminase)
- Desat1 (Desaturase 1)
- Cbl (Cbl proto-oncogene)
- CG13601 (uncharacterized protein)
- CG3226 (uncharacterized protein)
- chico (chico)
